# PD083230

Organism: Homo sapiens
Source: Probes & Drugs

Targets (5):
- ERBB2 (erb-b2 receptor tyrosine kinase 2): biochemical pActivity 5.99
- KDR (kinase insert domain receptor): biochemical pActivity 5.74
- PTK2 (protein tyrosine kinase 2): biochemical pActivity 5.21
- EGFR (epidermal growth factor receptor): biochemical pActivity 7.3
- ERBB3 (erb-b2 receptor tyrosine kinase 3): biochemical pActivity 4.45
